Organism: Xenopus laevis
Source: Alliance of Genome Resources disease annotations
Evidence codes: IEA electronic annotation

Associated genes (1):
- slc12a6.S (solute carrier family 12 member 6 S homeolog): implicated via orthology, IEA based on SLC12A6 (Hsa)

Disease: agenesis of the corpus callosum with peripheral neuropathy
A neurodegenerative disease characterized by autosomal recessive inheritance with early onset of severe sensory-motor polyneuropathy, variable degree of agenesis of the corpus callosum, amyotrophy, hypotonia, and cognitive impairment that has material basis in homozygous or compound heterozygous mutation in the SLC12A6 gene on chromosome 15q14.
Identifier: DOID:0090003
Synonyms: ACCPN; agenesis of corpus callosum with neuronopathy; agenesis of corpus callosum with peripheral neuropathy; Agenesis of Corpus Callosum with Polyneuropathy; Andermann syndrome; Charlevoix disease
Parent terms: is a autosomal recessive disease; is a neurodegenerative disease; is a neuropathy; is a Agenesis of Corpus Callosum
